Gene list: PMC7371715-41467 2020 17357 MOESM11 ESM.xlsx-Sheet1-Supplementary Data 8 OTX2 Binding At Select mTORC1 EIF4 p70S6K Pathway Genes 12 Kb Upstream To -2 Kb Downstream Of Their TSS OTX2
Species: Homo sapiens
Database: Enrichr library Rummagene transcription factors
Study: PMC7371715
Set type: gene sets mined from supplementary tables of open-access papers
Resource: https://rummagene.com/

Genes (18):
EIF4A1 RPS2 RHEB GNB1L VLDLR EIF2A RPS6 EIF4A2 RPS27 EIF4EBP1 STC1 RPTOR EIF3B DDIT4 GRB2 EIF3A EIF4B ATG13
